calcium-dependent cysteine-type endopeptidase activity
Danio rerio, Gene Ontology annotations

Catalysis of the hydrolysis of nonterminal peptide bonds in a polypeptide chain by a mechanism using a cysteine residue at the enzyme active center, and requiring the presence of calcium.

Identifier: GO:0004198
Parent terms: is a cysteine-type endopeptidase activity
Aspect: molecular function
Evidence codes: IBA biological aspect of ancestor; IEA electronic annotation

Genes annotated directly: enables, IEA (8):
adgb capn10 capn1a capn2l capn3a si:ch211-202f3.4 si:dkey-19b23.12 si:dkeyp-50d11.2

Genes annotated directly: enables, IEA; IBA (7):
capn12, capn15, capn1b, capn3b, capn5b, capn8, si:ch211-202f3.3
